Compounds and their targets, DrugCentral
Organism: Photinus pyralis

evans blue: Luciferin 4-monooxygenase (P08659; pIC50 5.77; unclassified)
indoprofen: Luciferin 4-monooxygenase (P08659; pIC50 6.7; unclassified)
